IL36A (Homo sapiens): relations recorded in MSigDB transcription factor motif sets

IL36A has its expression controlled by ETS2; STAT5A; STAT6.